Organism: Danio rerio
Source: Gene Ontology annotations
Aspect: biological process
Evidence codes: IBA biological aspect of ancestor

Genes annotated directly: involved in, IBA (6):
mboat2a, porcn, mboat7, mboat4, mboat2b, mboat1

Further genes annotated to more specific terms (72):
- abcd1 (ATP binding cassette subfamily D member 1)
- abcd4 (ATP binding cassette subfamily D member 4)
- acadm (acyl-CoA dehydrogenase medium chain)
- acat1 (acetyl-CoA acetyltransferase 1)
- acox3 (acyl-CoA oxidase 3, pristanoyl)
- acoxl (acyl-CoA oxidase like)
- alox5a (arachidonate 5-lipoxygenase a)
- alox5b.1 (arachidonate 5-lipoxygenase b, tandem duplicate 1)
- alox5b.2 (arachidonate 5-lipoxygenase b, tandem duplicate 2)
- auh (AU RNA binding methylglutaconyl-CoA hydratase)
- bpnt1 (bisphosphate nucleotidase 1)
- bpnt2 (3'(2'), 5'-bisphosphate nucleotidase 2)
- c1qtnf9 (C1q and TNF related 9)
- cpt1aa (carnitine palmitoyltransferase 1Aa (liver))
- cpt1ab (carnitine palmitoyltransferase 1Ab (liver))
- cpt1b (carnitine palmitoyltransferase 1B (muscle))
- cpt2 (carnitine palmitoyltransferase 2)
- decr1 (2,4-dienoyl-CoA reductase 1)
- echdc1 (ethylmalonyl-CoA decarboxylase 1)
- echs1 (enoyl-CoA hydratase, short chain 1)
- eci1 (enoyl-CoA delta isomerase 1)
- ehhadh (enoyl-CoA hydratase and 3-hydroxyacyl CoA dehydrogenase)
- fig4a (FIG4 phosphoinositide 5-phosphatase a)
- hacl2 (2-hydroxyacyl-CoA lyase 2)
- inpp1 (inositol polyphosphate-1-phosphatase)
- inpp5a (inositol polyphosphate-5-phosphatase A)
- inpp5b (inositol polyphosphate-5-phosphatase B)
- inpp5d (inositol polyphosphate-5-phosphatase D)
- inpp5e (inositol polyphosphate-5-phosphatase E)
- inpp5f (inositol polyphosphate-5-phosphatase F)
- inpp5ja (inositol polyphosphate-5-phosphatase Ja)
- inpp5jb (inositol polyphosphate-5-phosphatase Jb)
- inpp5ka (inositol polyphosphate-5-phosphatase Ka)
- inpp5kb (inositol polyphosphate-5-phosphatase Kb)
- inpp5l (inositol polyphosphate-5-phosphatase L)
- inppl1a (inositol polyphosphate phosphatase like 1a)
- inppl1b (inositol polyphosphate phosphatase-like 1b)
- mtmr1a (myotubularin related protein 1a)
- mtmr2 (myotubularin related protein 2)
- mtmr3 (myotubularin related protein 3)
- mtmr4 (myotubularin related protein 4)
- mtmr7b (myotubularin related protein 7b)
- mtmr8 (myotubularin related protein 8)
- ocrl (OCRL inositol polyphosphate-5-phosphatase)
- phyh (phytanoyl-CoA 2-hydroxylase)
- pip4p1a (phosphatidylinositol-4,5-bisphosphate 4-phosphatase 1a)
- pip4p1b (phosphatidylinositol-4,5-bisphosphate 4-phosphatase 1b)
- pip4p2 (phosphatidylinositol-4,5-bisphosphate 4-phosphatase 2)
- plpp1a (phospholipid phosphatase 1a)
- plpp1b (phospholipid phosphatase 1b)
- plpp3 (phospholipid phosphatase 3)
- plpp4 (phospholipid phosphatase 4)
- plpp6 (phospholipid phosphatase 6)
- plppr1 (phospholipid phosphatase related 1)
- plppr2b (phospholipid phosphatase related 2b)
- plppr3a (phospholipid phosphatase related 3a)
- plppr3b (phospholipid phosphatase related 3b)
- plppr4a (phospholipid phosphatase related 4a)
- plppr4b (phospholipid phosphatase related 4b)
- plppr5a (phospholipid phosphatase related 5a)
- ptena (phosphatase and tensin homolog A)
- ptenb (phosphatase and tensin homolog B)
- rnf213a (ring finger protein 213a)
- sacm1la (SAC1 like phosphatidylinositide phosphatase a)
- sacm1lb (SAC1 like phosphatidylinositide phosphatase b)
- sgpp1a (sphingosine-1-phosphate phosphatase 1a)
- sgpp1b (sphingosine-1-phosphate phosphatase 1b)
- si:ch211-256m1.8 (si:ch211-256m1.8)
- si:dkey-17e16.9 (si:dkey-17e16.9)
- si:dkey-238o13.4 (si:dkey-238o13.4)
- synj1 (synaptojanin 1)
- zgc:152891 (zgc:152891)

GO term: lipid modification
The covalent alteration of one or more fatty acids in a lipid, resulting in a change in the properties of the lipid.
Identifier: GO:0030258
Parent terms: is a lipid metabolic process
Child terms with annotated genes: lipid oxidation (26); phospholipid dephosphorylation (45); lipid modification by small protein conjugation (1)
